Organism: Rattus norvegicus
Source: Gene Ontology annotations
Aspect: cellular component
Evidence codes: IEA electronic annotation; ISO sequence orthology

Genes annotated directly (3):
- Sufu (SUFU negative regulator of hedgehog signaling): part of, IEA; ISO
- Gli1 (GLI family zinc finger 1): part of, IEA; ISO
- Gli3 (GLI family zinc finger 3): part of, ISO

GO term: GLI-SUFU complex
A protein repressing GLI's transcription factor activity when SMO signaling is inactive. Upon ligand binding to the upstream receptor PTC (Patched) GLI dissociates from SUFU and activates transcription of hedgehog-target genes. In mammals it consists of SUFU and one of the GLI family proteins.
Identifier: GO:1990788
Parent terms: is a protein-containing complex; part of cytosol
